Relations of Homo sapiens SLC10A7 in MSigDB transcription factor motif sets, through Pathway Commons

SLC10A7 has its expression controlled by CEBPG; ESRRA; FOXA1; FOXD3; FOXF2; FOXI1; FOXJ1; FOXJ2; FOXL1; FOXM1; FOXO1; FOXO4; FOXQ1; GATA1; LEF1; PRRX2.